Organism: Caenorhabditis elegans
Source: Alliance of Genome Resources disease annotations
Evidence codes: IEA electronic annotation

Associated genes (1):
- ensh-1 (Fibrinogen C-terminal domain-containing protein): implicated via orthology, IEA based on ANGPTL3 (Hsa)

Disease: familial hypobetalipoproteinemia 2
A hypobetalipoproteinemia that has material basis in homozygous or compound heterozygous mutation in the ANGPTL3 gene on chromosome 1p31.
Identifier: DOID:0111061
Synonyms: ANGPTL3-RELATED CONDITION; Fhbl2; Hypobetalipoproteinemia, familial, 2; HYPOLIPIDEMIA, FAMILIAL, COMBINED
Parent terms: is a hypobetalipoproteinemia
